Organism: Homo sapiens
Source: Probes & Drugs

Targets (14):
- CCNB1 (cyclin B1): biochemical pActivity 5.06
- CCNB2 (cyclin B2): biochemical pActivity 5.06
- CCNB3 (cyclin B3): biochemical pActivity 5.06
- CDK1 (cyclin dependent kinase 1): inhibitor; biochemical pActivity 5.06
- CDK2 (cyclin dependent kinase 2): biochemical pActivity 5.8
- CLK4 (CDC like kinase 4): biochemical pActivity 5.8
- CSNK1G1 (casein kinase 1 gamma 1): biochemical pActivity 5.5
- GSK3A (glycogen synthase kinase 3 alpha): inhibitor; biochemical pActivity 8.01
- GSK3B (glycogen synthase kinase 3 beta): inhibitor; biochemical pActivity 8.17; cellular pActivity 7.1
- LIMK1 (LIM domain kinase 1): biochemical pActivity 5.2
- MAPK1 (mitogen-activated protein kinase 1): inhibitor; biochemical pActivity 5.0
- RPS6KB1 (ribosomal protein S6 kinase B1): biochemical pActivity 5.5
- SLK (STE20 like kinase): biochemical pActivity 5.2
- TAOK1 (TAO kinase 1): biochemical pActivity 5.4

Compound: laduviglusib
